SNORD19 (Homo sapiens): relations recorded in curated interaction databases

SNORD19 interacts with ILF3 (BioGRID) [PMID 22751105].